Renal neoplasm
Homo sapiens, Human Phenotype Ontology gene annotations

The presence of a neoplasm of the kidney.

Identifier: HP:0009726
Synonyms: Neoplasia of the kidneys; Renal tumors; Renal tumours
Parent terms: is a Abnormality of the kidney; is a Urinary tract neoplasm
Child terms with annotated genes: Renal cell carcinoma (70); Renal cortical adenoma (1); Renal hamartoma (8); Embryonal renal neoplasm (50); Renal transitional cell carcinoma (1); Rhabdoid tumor of the kidney (1)

Genes with this phenotype in their diseases (29):
- ATM (ATM serine/threonine kinase): Familial colorectal cancer Type X (ORPHA:440437)
- B3GALT6 (beta-1,3-galactosyltransferase 6): B3GALT6-related spondylodysplastic Ehlers-Danlos syndrome (ORPHA:536467, occasional)
- BMPR1A (bone morphogenetic protein receptor type 1A): Familial colorectal cancer Type X (ORPHA:440437)
- BRCA2 (BRCA2 DNA repair associated): Familial colorectal cancer Type X (ORPHA:440437)
- CDKN2A (cyclin dependent kinase inhibitor 2A): Li-Fraumeni syndrome (ORPHA:524, very rare)
- CHEK2 (checkpoint kinase 2): Familial colorectal cancer Type X (ORPHA:440437); Li-Fraumeni syndrome (ORPHA:524, very rare)
- EPCAM (epithelial cell adhesion molecule): Lynch syndrome (ORPHA:144, occasional)
- FLCN (folliculin): Birt-Hogg-Dube syndrome 1 (OMIM:135150)
- KLLN (killin, p53 regulated DNA replication inhibitor): Cowden syndrome 4 (OMIM:615107)
- KRAS (KRas proto-oncogene, GTPase): Lynch syndrome (ORPHA:144, occasional)
- LMNA (lamin A/C): Atypical Werner syndrome (ORPHA:79474, frequent)
- MDM2 (MDM2 proto-oncogene): Li-Fraumeni syndrome (ORPHA:524, very rare)
- MLH1 (mutL homolog 1): Lynch syndrome (ORPHA:144, occasional)
- MSH2 (mutS homolog 2): Lynch syndrome (ORPHA:144, occasional)
- MSH6 (mutS homolog 6): Lynch syndrome (ORPHA:144, occasional)
- MUTYH (mutY DNA glycosylase): Familial colorectal cancer Type X (ORPHA:440437)
- NPAT (nuclear protein, coactivator of histone transcription): Familial colorectal cancer Type X (ORPHA:440437)
- PIK3CA (phosphatidylinositol-4,5-bisphosphate 3-kinase catalytic subunit alpha): Lynch syndrome (ORPHA:144, occasional)
- PMS1 (PMS1 homolog 1, mismatch repair system component): Lynch syndrome (ORPHA:144, occasional)
- PMS2 (PMS1 homolog 2, mismatch repair system component): Lynch syndrome (ORPHA:144, occasional)
- POLD1 (DNA polymerase delta 1, catalytic subunit): Familial colorectal cancer Type X (ORPHA:440437)
- POLE (DNA polymerase epsilon, catalytic subunit): Familial colorectal cancer Type X (ORPHA:440437)
- RPS20 (ribosomal protein S20): Familial colorectal cancer Type X (ORPHA:440437)
- SEMA4A (semaphorin 4A): Familial colorectal cancer Type X (ORPHA:440437)
- TGFBR2 (transforming growth factor beta receptor 2): Lynch syndrome (ORPHA:144, occasional)
- TP53 (tumor protein p53): Li-Fraumeni syndrome (ORPHA:524, very rare)
- TSC1 (TSC complex subunit 1): Lymphangioleiomyomatosis (ORPHA:538, occasional)
- TSC2 (TSC complex subunit 2): Lymphangioleiomyomatosis (ORPHA:538, occasional)
- WRN (WRN RecQ like helicase): Werner syndrome (ORPHA:902, occasional)

Further genes annotated to more specific terms (111):
- AAGAB (alpha and gamma adaptin binding protein)
- AKT1 (AKT serine/threonine kinase 1)
- ALX4 (ALX homeobox 4)
- APC (APC regulator of Wnt signaling pathway)
- ARMC5 (armadillo repeat containing 5)
- ASXL1 (ASXL transcriptional regulator 1)
- AURKA (aurora kinase A)
- AXIN2 (axin 2)
- BAP1 (BRCA1 associated deubiquitinase 1)
- BAX (BCL2 associated X, apoptosis regulator)
- BLM (BLM RecQ like helicase)
- BMPER (BMP binding endothelial regulator)
- BRAF (B-Raf proto-oncogene, serine/threonine kinase)
- BUB1 (BUB1 mitotic checkpoint serine/threonine kinase)
- BUB1B (BUB1 mitotic checkpoint serine/threonine kinase B)
- BUB3 (BUB3 mitotic checkpoint protein)
- C1S (complement C1s)
- CCND1 (cyclin D1)
- CDC73 (cell division cycle 73)
- CDKN1B (cyclin dependent kinase inhibitor 1B)
- CDKN1C (cyclin dependent kinase inhibitor 1C)
- CEP57 (centrosomal protein 57)
- CIROZ (ciliated left-right organizer protein containing ZP-N domains)
- COL14A1 (collagen type XIV alpha 1 chain)
- CTNNB1 (catenin beta 1)
- CTR9 (CTR9 component of Paf1/RNA polymerase II complex)
- DCC (DCC netrin 1 receptor)
- DHX37 (DEAH-box helicase 37)
- DICER1 (dicer 1, ribonuclease III)
- DIS3L2 (DIS3 like 3'-5' exoribonuclease 2)
- DLC1 (DLC1 Rho GTPase activating protein)
- DLST (dihydrolipoamide S-succinyltransferase)
- EP300 (EP300 lysine acetyltransferase)
- EXT2 (exostosin glycosyltransferase 2)
- FGFR3 (fibroblast growth factor receptor 3)
- FH (fumarate hydratase)
- FIBP (FGF1 intracellular binding protein)
- FOXE1 (forkhead box E1)
- GATA4 (GATA binding protein 4)
- GeneID:105259599
- GNAS (GNAS complex locus)
- GPC3 (glypican 3)
- GPC4 (glypican 4)
- H19 (H19 imprinted maternally expressed transcript)
- HABP2 (hyaluronan binding protein 2)
- HDAC4 (histone deacetylase 4)
- HNF1A (HNF1 homeobox A)
- HNF1B (HNF1 homeobox B)
- HRAS (HRas proto-oncogene, GTPase)
- IFNG (interferon gamma)
- IGF2 (insulin like growth factor 2)
- KCNQ1 (potassium voltage-gated channel subfamily Q member 1)
- KCNQ1OT1 (KCNQ1 opposite strand/antisense transcript 1)
- KDM1A (lysine demethylase 1A)
- KEAP1 (kelch like ECH associated protein 1)
- KIF1B (kinesin family member 1B)
- MAP3K1 (mitogen-activated protein kinase kinase kinase 1)
- MAX (MYC associated transcriptional regulator X)
- MCC (MCC regulator of Wnt signaling pathway)
- MDH2 (malate dehydrogenase 2)
- MET (MET proto-oncogene, receptor tyrosine kinase)
- MINPP1 (multiple inositol-polyphosphate phosphatase 1)
- MLH3 (mutL homolog 3)
- MVK (mevalonate kinase)
- NF1 (neurofibromin 1)
- NOD2 (nucleotide binding oligomerization domain containing 2)
- NR0B1 (nuclear receptor subfamily 0 group B member 1)
- NR5A1 (nuclear receptor subfamily 5 group A member 1)
- NRAS (NRAS proto-oncogene, GTPase)
- OGG1 (8-oxoguanine DNA glycosylase)
- PALB2 (partner and localizer of BRCA2)
- PAX6 (paired box 6)
- PBRM1 (polybromo 1)
- PDGFRL (platelet derived growth factor receptor like)
- PHF21A (PHD finger protein 21A)
- PLA2G2A (phospholipase A2 group IIA)
- POU6F2 (POU class 6 homeobox 2)
- PRCC (proline rich mitotic checkpoint control factor)
- PRDM10 (PR/SET domain 10)
- PTCH1 (patched 1)
- PTEN (phosphatase and tensin homolog)
- PTPN12 (protein tyrosine phosphatase non-receptor type 12)
- PTPRJ (protein tyrosine phosphatase receptor type J)
- RAD54B (RAD54 homolog B)
- REST (RE1 silencing transcription factor)
- RET (ret proto-oncogene)
- RNF139 (ring finger protein 139)
- SDHA (succinate dehydrogenase complex flavoprotein subunit A)
- SDHAF2 (succinate dehydrogenase complex assembly factor 2)
- SDHB (succinate dehydrogenase complex iron sulfur subunit B)
- SDHC (succinate dehydrogenase complex subunit C)
- SDHD (succinate dehydrogenase complex subunit D)
- SETBP1 (SET binding protein 1)
- SLC25A11 (solute carrier family 25 member 11)
- SMARCA4 (SWI/SNF related BAF chromatin remodeling complex subunit ATPase 4)
- SOX9 (SRY-box transcription factor 9)
- SPRED1 (sprouty related EVH1 domain containing 1)
- SRC (SRC proto-oncogene, non-receptor tyrosine kinase)
- SRY (sex determining region Y)
- STK11 (serine/threonine kinase 11)
- TFE3 (transcription factor binding to IGHM enhancer 3)
- TLR2 (toll like receptor 2)
- TMEM127 (transmembrane protein 127)
- TRIM28 (tripartite motif containing 28)
- TRIM37 (tripartite motif containing 37)
- TRIP13 (thyroid hormone receptor interactor 13)
- VAMP7 (vesicle associated membrane protein 7)
- VHL (von Hippel-Lindau tumor suppressor)
- WT1 (WT1 transcription factor)
- WWOX (WW domain containing oxidoreductase)
- ZFPM2 (zinc finger protein, FOG family member 2)
